Organism: Mus musculus
Source: Alliance of Genome Resources disease annotations
Evidence codes: IEA electronic annotation; TAS traceable author statement

Associated genes (2):
- Flcn (folliculin): implicated, TAS PMID:18182616; TAS (Flcn<tm1Btt>) PMID:18974783 | implicated via orthology, IEA based on BHD (Dme), FLCN (Hsa), flcn (Dre), flcn-1 (Cel)
- Prdm10 (PR domain containing 10): implicated via orthology, IEA based on PRDM10 (Hsa)

Disease: Birt-Hogg-Dube syndrome
A skin disease that is characterized by hair follicle hamartomas, kidney tumors, and spontaneous pneumothorax, has material basis in heterozygous mutation in the gene encoding folliculin (FLCN) on chromosome 17p11.
Identifier: DOID:0050676
Synonyms: BHD; Birt-Hogg-Dubé syndrome; fibrofolliculomas with trichodiscomas and acrochordons; Hornstein-Birt-Hogg-Dubé syndrome; Hornstein-Knickenberg syndrome; renal cystadenocarcinoma and nodular dermatofibrosis
Parent terms: is a autosomal dominant disease; is a skin disease; is a Hereditary Neoplastic Syndromes
